GeneRIF Biological Term Annotations
Organism: Homo sapiens
Source: Harmonizome
Statements describing functions of genes distilled from biomedical publications

## nip3
Genes: CXCL8, HIF1A, SPP1

## nr2c
Genes: GRIN1, GRIN2A, GRIN2C, GRIN3A, NDOR1, SNX27

## centb1
Genes: ACAP1, NFKB1, NOD1, NOD2

## alphagmr
Genes: CSF2RA, KIT

## misrouting
Genes: AQP2, ELOVL4, L1CAM, SLC38A8

## ebsmigr
Genes: KRT14, KRT5

## k87
Genes: SIRT1, SUV39H1

## coadministered
Genes: ABCB1, ABCC2, CRH

## mtp53
Genes: GSK3B, PTEN, RPN2, TP53

## wells
Genes: BRS3, CTHRC1, FN1, HAMP, HMOX1

## angami
Genes: ACE, APOE, LDLR, MTHFR

## dhhc2
Genes: CD151, CD9, CKAP4, LCK, RGS7, ZDHHC2

## polyoxygenated
Genes: SYK, TLR4

## sending
Genes: ANTXR1, DLL1

## tbpinteracting
Genes: CNOT3, ZNF76

## erp
Genes: COMT, CRHR1, DBH, EPOR, OXTR, ZNF804A

## her23
Genes: EGFR, ERBB2, ERBB3, PTEN, SOD1

## pak1dependent
Genes: BAD, BCL2, PAK1, RAF1

## leptintoadiponectin
Genes: ADIPOQ, LEPQTL1

## mhf2
Genes: CENPS, FANCM, STRA13

## rasfs
Genes: IRX1, MAPRE3, MIR18A, NFKB1, TNF, VCAM1

## nfbib
Genes: AKT1, NFKB1, NFKBIA

## utii
Genes: SVEP1, THBD, UTS2

## mildstage
Genes: BDNF, NTF3

## ha8
Genes: BCL2A1, PUM3

## ilkmediated
Genes: AKT1, ILK, PARVB

## fank1
fibronectin type III and ankyrin repeat domains 1.  (NCBI Entrez Gene Database, 92565)
Genes: COPS5, FANK1

## rnatargeting
Genes: MDM4, TGFB1, TP53

## admr
Genes: ADM, ACKR5

## epitopeactivated
Genes: CALR, HLA-DRB1

